infantile-onset myofibrillar myopathy 12 with cardiomyopathy
Caenorhabditis elegans, Alliance of Genome Resources disease annotations

A myofibrillar myopathy that is characterized by tremor or clonus at birth, followed by onset of rapidly progressive generalized muscle weakness and dilated cardiomyopathy and cardiac failure and that has material basis in homozygous or compound heterozygous mutation in the MYL2 gene on chromosome 12q23.

Identifier: DOID:0051044
Synonyms: MFM12; Myofibrillar Myopathy 12
Parent terms: is a autosomal recessive disease; is a myofibrillar myopathy
Evidence codes: IEA electronic annotation

Associated genes (2):
- mlc-1 (Myosin regulatory light chain 1): implicated via orthology, IEA based on MYL2 (Hsa)
- mlc-2 (Myosin regulatory light chain 2): implicated via orthology, IEA based on MYL2 (Hsa)
